Gene list: Endoplasmic reticulum part
Species: Homo sapiens
Database: Enrichr library Jensen COMPARTMENTS
Set type: proteins located in a subcellular compartment
Resource: http://compartments.jensenlab.org/

Genes (1146):
AADAC, ABCA1, ABCB6, ABCB9, ABCC6, ABCD4, ABCG1, ABHD4, ACER1, ACER3, ACSL1, ACSL3, ACSL4, ACSL5, ACSL6, ADAM10, ADAMTS13, ADAMTS5, ADAMTS7, ADAMTSL1, ADAMTSL4, AGMO, AGPAT1, AGPAT2, AGPAT3,
AGPAT4, AGPAT5, AGTRAP, AHCYL1, AKAP6, ALDH3A2, ALG1, ALG10, ALG10B, ALG11, ALG12, ALG13, ALG14, ALG2, ALG3, ALG5, ALG6, ALG8, ALG9, ALOX5AP, AMFR, ANKLE2, ANKRD13C, ANKS4B, ANO5,
ANTXR2, ANXA7, APH1A, APOA1, APOA2, APOA4, APOB, APOL2, APOO, ARCN1, AREG, ARHGAP32, ARL6IP1, ARL6IP5, ARMC10, ARSA, ARSB, ARSD, ARSF, ARSG, ARSH, ARSI, ARSJ, ARSK, ARSL,
ART1, ARV1, ASPH, ASPNAT, ATF6, ATF6B, ATG14, ATG9A, ATL1, ATL2, ATL3, ATP10A, ATP10B, ATP10D, ATP11C, ATP13A1, ATP2A1, ATP2A2, ATP2A3, ATP8B2, ATP8B3, AUP1, AWAT1, AWAT2, B2M,
B3GAT1, B3GLCT, BACE1, BAX, BCAP29, BCAP31, BCHE, BCL2, BECN1, BET1, BFAR, BGLAP, BNIP1, BOK, BSCL2, C3orf52, C3W5P5, C8orf17, CALHM1, CALR, CALR3, CALU, CAMK2B, CAMK2D, CAMK2G,
CANT1, CANX, CAPN2, CARD19, CASP4, CASQ1, CASQ2, CAV1, CD1D, CD4, CD59, CD74, CDC42, CDIPT, CDKAL1, CDS1, CDS2, CEPT1, CERCAM, CERS1, CERS2, CERS3, CERS4, CERS5, CERS6,
CERT1, CES1, CES2, CES3, CFP, CH25H, CHERP, CISD2, CKAP4, CLGN, CLN3, CLN6, CLN8, CLSTN1, CLSTN2, CLSTN3, CNIH1, CNIH2, CNIH3, CNPY3, COL10A1, COL11A1, COL12A1, COL13A1, COL14A1,
COL15A1, COL16A1, COL17A1, COL18A1, COL19A1, COL1A1, COL1A2, COL20A1, COL21A1, COL22A1, COL23A1, COL24A1, COL25A1, COL27A1, COL28A1, COL2A1, COL3A1, COL4A1, COL4A2, COL4A3, COL4A4, COL4A5, COL4A6, COL5A1, COL5A2,
COL5A3, COL6A1, COL6A2, COL6A3, COL7A1, COL8A1, COL8A2, COL9A1, COL9A2, COL9A3, COLGALT1, COLGALT2, COPA, COPB1, COPB2, COPE, COPG1, COPG2, COPZ1, COPZ2, CPT1C, CREB3, CREB3L1, CREB3L2, CREB3L3,
CREB3L4, CRTAP, CSPG5, CTDNEP1, CTSC, CTSZ, CYB5A, CYB5R1, CYB5R2, CYB5R3, CYB5R4, CYB5R5, CYBA, CYBB, CYP17A1, CYP19A1, CYP1A1, CYP1A2, CYP1B1, CYP21A2, CYP26A1, CYP26B1, CYP26C1, CYP2A13, CYP2A6,
CYP2A7, CYP2B6, CYP2C18, CYP2C19, CYP2C8, CYP2C9, CYP2D6, CYP2E1, CYP2F1, CYP2J2, CYP2R1, CYP2S1, CYP2U1, CYP2W1, CYP39A1, CYP3A4, CYP3A43, CYP3A5, CYP3A7, CYP46A1, CYP4A11, CYP4A22, CYP4B1, CYP4F11, CYP4F12,
CYP4F2, CYP4F22, CYP4F3, CYP4V2, CYP4X1, CYP4Z1, CYP51A1, CYP7A1, CYP7B1, CYP8B1, DAD1, DBI, DCSTAMP, DDN, DDOST, DDRGK1, DEGS1, DEGS2, DERL1, DERL2, DERL3, DGAT1, DGAT2, DGAT2L6, DHCR24,
DHCR7, DHDDS, DHRS3, DHRS4, DHRS7B, DHRS7C, DHRS9, DIO1, DIPK1A, DIPK1B, DIPK1C, DISP3, DLG1, DMPK, DNAJA1, DNAJB11, DNAJB14, DNAJB9, DNAJC1, DNAJC10, DNAJC14, DNAJC3, DNM1L, DOLK, DOLPP1,
DPAGT1, DPM1, DPM2, DPM3, DRD1, DST, DTNBP1, DUOXA1, DUOXA2, EBP, EBPL, EDA, EDEM1, EDEM2, EDEM3, EDN1, EGFR, EI24, EIF2AK3, EIF5A, EIF5A2, EIF5AL1, ELOVL1, ELOVL2, ELOVL3,
ELOVL4, ELOVL5, ELOVL6, ELOVL7, EMC1, EMC10, EMC2, EMC3, EMC4, EMC6, EMC7, EMC8, EMC9, ENTPD2, EOGT, EPHX1, ERAP1, ERAP2, ERG28, ERGIC1, ERGIC2, ERGIC3, ERLEC1, ERLIN1, ERLIN2,
ERMARD, ERMP1, ERN1, ERN2, ERO1A, ERO1B, ERP27, ERP29, ERP44, ESD, ESYT1, ESYT2, ESYT3, EVA1A, EXT1, EXT2, EXTL1, EXTL2, EXTL3, F10, F2, F5, F7, F8, F9,
FA2H, FAAH, FADS1, FADS2, FADS3, FAF1, FAF2, FAR2, FAXDC2, FBXO6, FDFT1, FITM1, FITM2, FKBP10, FKBP11, FKBP14, FKBP1A, FKBP1B, FKBP2, FKBP3, FKBP4, FKBP5, FKBP6, FKBP7, FKBP8,
FKBP9, FKBPL, FLRT1, FLRT2, FLRT3, FLT3, FMN2, FMO1, FMO2, FMO3, FMO4, FMO5, FMO6P, FOLR1, FOXRED2, FTCD, FXYD3, FZD9, G6PC1, G6PC2, G6PC3, GALNT1, GALNT2, GANAB, GAS6,
GBA2, GBF1, GCG, GDPD5, GET1, GET3, GGCX, GHRL, GIMAP1, GIP, GJA1, GJB1, GJC1, GNRH1, GOSR2, GPAA1, GPAT3, GPAT4, GPER1, GPR37, GPSM1, GPX7, GPX8, GRIA1, GRIA2,
GRM6, GSG1, GUCY2C, H6PD, HACD1, HACD2, HACD3, HACD4, HERPUD1, HHAT, HHATL, HLA-A, HLA-B, HLA-C, HLA-DPA1, HLA-DPB1, HLA-DQA2, HLA-DRA, HLA-DRB1, HLA-DRB5, HLA-E, HLA-F, HLA-G, HM13, HMGCLL1,
HMGCR, HMOX1, HMOX2, HPN, HRC, HSD11B1, HSD11B2, HSD17B12, HSD17B2, HSD17B3, HSD17B7, HSD3B1, HSD3B2, HSD3B7, HSP90B1, HSPA5, HTRA2, HYOU1, ICMT, IER3IP1, IFNGR2, IKBIP, IL15RA, ILDR2, INS,
INSIG1, INSIG2, IRAG1, IRAG2, IRGM, ITPR1, ITPR2, ITPR3, JAGN1, JKAMP, JPH1, JPH2, JPH3, JPH4, JSRP1, KCNA2, KCNK2, KDELR1, KDELR2, KDELR3, KDSR, KLHL14, KLHL41, KPNB1, KRTCAP2,
KSR1, KTN1, LCLAT1, LCTL, LIPC, LMAN1, LMAN1L, LMAN2, LMAN2L, LMF1, LMF2, LNPK, LPCAT1, LPCAT2, LPCAT3, LPCAT4, LPGAT1, LPIN1, LPIN2, LPIN3, LRAT, LRIT1, LRIT3, LRPAP1, LRRC59,
LRRC8B, LRRC8C, LRRC8D, LRRC8E, LSS, LTC4S, MAGT1, MAN1B1, MAP3K5, MAPK8IP1, MARCHF1, MARCHF2, MARCHF5, MARCHF6, MBOAT1, MBOAT2, MBOAT4, MBOAT7, MBTPS1, MCFD2, MEST, MFSD2A, MGLL, MGST1, MGST2,
MGST3, MIA2, MIA3, MINPP1, MLANA, MLEC, MMGT1, MMP23B, MMP27, MOGAT1, MOGAT2, MOGAT3, MOGS, MOSPD3, MOXD1, MPDU1, MPPE1, MR1, MRAP, MRAP2, MSMO1, MTDH, MTOR, MTTP, MX1,
MYDGF, MYRF, MZB1, NAT8, NBAS, NCEH1, NCLN, NDRG4, NECAB3, NFE2L1, NOMO2, NOS1, NOS1AP, NOTCH1, NOTCH2, NOTCH3, NOTCH4, NOX4, NOX5, NPLOC4, NR3C2, NRROS, NSDHL, NTF4, NUP210,
NUS1, OCA2, ORMDL1, ORMDL2, ORMDL3, OS9, OSBP, OSBPL3, OSBPL5, OSBPL6, OSBPL7, OSBPL8, OST4, OSTC, OTOF, P3H1, P3H2, P4HA1, P4HA2, P4HA3, P4HB, P4HTM, PACS2, PANX1, PAPPA-AS1,
PARP16, PCYT1A, PCYT1B, PCYT2, PDCD6, PDCD6IP, PDGFA, PDGFB, PDGFC, PDGFD, PDIA2, PDIA3, PDIA4, PDIA5, PDIA6, PEDS1, PEMT, PEX16, PGAP1, PGAP2, PGAP3, PGRMC1, PI4KB, PIEZO1, PIGA,
PIGB, PIGC, PIGF, PIGG, PIGH, PIGK, PIGL, PIGM, PIGN, PIGO, PIGP, PIGQ, PIGS, PIGT, PIGU, PIGV, PIGW, PIGX, PIGY, PIGZ, PIK3R1, PIP4K2B, PITPNB, PITPNM1, PJA2,
PKD2, PKMYT1, PLA2G2A, PLA2G4A, PLA2G4C, PLAUR, PLD1, PLD2, PLD3, PLD4, PLN, PLOD1, PLOD2, PLOD3, PLP2, PLPP7, PMEL, PML, PNPLA2, PNPLA3, PNPLA6, PNPLA8, POFUT2, POGLUT1, POGLUT2,
POGLUT3, POM121, POM121C, POMGNT2, POMK, POMT1, POMT2, POR, PORCN, PPIB, PPM1L, PPP1R15A, PREB, PRKCSH, PROC, PROS1, PROZ, PSEN1, PSEN2, PSENEN, PSKH1, PTDSS1, PTDSS2, PTGDS, PTGES,
PTGFRN, PTGIS, PTGS1, PTGS2, PTPN1, PTPN5, PTPRN2, PYURF, RAB10, RAB18, RAB1A, RAB1B, RAB21, RAB2A, RAB2B, RAB3GAP1, RAB3GAP2, RAB6A, RAB9A, RAC1, RASGRF2, RASGRP1, RCE1, RCN1, RCN2,
RCN3, RDH10, RDH11, RDH14, RDH16, RDH5, REEP1, REEP2, REEP3, REEP4, REEP5, REEP6, RETREG1, RETSAT, RFT1, RHBDD1, RHBDF1, RHBDF2, RHEB, RHOA, RHOG, RIC3, RINT1, RNASET2, RNF103,
RNF121, RNF13, RNF133, RNF139, RNF170, RNF175, RNF180, RNF185, RNF43, RNF5, RP9, RPN1, RPN2, RRBP1, RSAD2, RTCB, RTN1, RTN2, RTN3, RTN4, RYR1, RYR2, RYR3, SACM1L, SAMD8,
SAR1B, SARAF, SC5D, SCAP, SCARA3, SCD, SCD5, SCFD1, SDCBP, SDF2, SDF2L1, SDR16C5, SEC11A, SEC11C, SEC13, SEC16A, SEC16B, SEC22A, SEC22C, SEC23A, SEC23B, SEC24A, SEC24B, SEC24C, SEC24D,
SEC31A, SEC31B, SEC61A1, SEC61A2, SEC61B, SEC61G, SEC62, SEC63, SEL1L, SELENOF, SELENOI, SELENOK, SELENON, SELENOS, SERINC1, SERP1, SERP2, SERPINA1, SERPINH1, SEZ6L, SEZ6L2, SFTPA1, SFTPA2, SFTPB, SFTPC,
SFTPD, SGK1, SGMS1, SGMS2, SGPL1, SGPP1, SGPP2, SHH, SHISA2, SHISA3, SHISA5, SIGMAR1, SIL1, SLC16A11, SLC17A3, SLC18A1, SLC27A2, SLC27A4, SLC27A5, SLC28A3, SLC33A1, SLC33A2, SLC35B1, SLC35B2, SLC35B3,
SLC35B4, SLC35D1, SLC35G1, SLC37A1, SLC37A2, SLC37A3, SLC39A1, SLC39A7, SLC51A, SLC8A3, SLC9A1, SLC9A6, SLN, SMIM14, SMPD4, SOAT1, SOAT2, SORT1, SPAST, SPCS1, SPCS2, SPCS3, SPINK5, SPPL2A, SPPL2C,
SPPL3, SPTLC1, SPTLC2, SPTLC3, SPTSSA, SPTSSB, SQLE, SRD5A1, SRD5A3, SREBF1, SREBF2, SRI, SRL, SRP9, SRPRA, SRPRB, SSR1, SSR2, SSR3, SSR4, STBD1, STIM1, STIM2, STIMATE, STING1,
STS, STT3A, STT3B, STX17, STX18, STX5, SUCO, SUMF1, SUMF2, SURF4, SVIP, SYNE2, SYT6, SYVN1, TAP1, TAP2, TAPBP, TAPBPL, TBC1D20, TBL2, TBXAS1, TECR, TESPA1, TEX261, TGFA,
THBS1, TLCD3B, TLR3, TLR7, TLR8, TLR9, TM4SF20, TM6SF2, TM7SF2, TMBIM6, TMC6, TMC8, TMCC1, TMCO1, TMED1, TMED10, TMED2, TMED3, TMED4, TMED5, TMED6, TMED7, TMED9, TMEM106C, TMEM109,
TMEM119, TMEM129, TMEM132A, TMEM147, TMEM170A, TMEM174, TMEM178A, TMEM203, TMEM208, TMEM214, TMEM259, TMEM33, TMEM38A, TMEM38B, TMEM43, TMEM67, TMPO, TMPRSS3, TMTC2, TMX1, TMX3, TOR1A, TOR1AIP2, TOR1B, TOR2A,
TOR3A, TPTE2, TRAF2, TRAM1, TRAM1L1, TRDN, TREX1, TRIM13, TRIM59, TRIQK, TRPM8, TSPO2, TTC9, TTC9B, TTC9C, TTYH1, TUSC3, TXNDC11, TXNDC12, TXNDC16, TXNDC5, TYRO3, UBAC2, UBE2J1, UBE2J2,
UBIAD1, UBQLN4, UBXN1, UBXN4, UBXN7, UCHL1, UFD1, UFL1, UGGT1, UGGT2, UGT1A1, UGT1A10, UGT1A3, UGT1A4, UGT1A6, UGT1A7, UGT1A8, UGT1A9, UGT2B10, UGT2B11, UGT2B15, UGT2B17, UGT2B28, UGT2B4, UGT2B7,
UGT3A1, UNC93B1, UPK2, UPK3A, USE1, USP17L2, USP19, VAMP7, VAPA, VAPB, VCP, VKORC1, VKORC1L1, VMA21, VMA22, VRK2, VTI1A, VTI1B, VTN, WFS1, WLS, WNT1, WNT3, WNT3A, WNT4,
WNT5A, WNT5B, WNT6, WNT7A, WNT7B, XBP1, XXYLT1, XYLT1, XYLT2, YIF1A, YIF1B, YIPF5, YIPF7, ZC3H12A, ZDHHC16, ZDHHC6, ZDHHC9, ZFYVE27, ZMPSTE24, ZNRF4, ZW10
